Organism: Gallus gallus
Source: Gene Ontology annotations
Aspect: biological process
Evidence codes: IEA electronic annotation; ISS sequence or structural similarity

Genes annotated directly (2):
- PARP1 (poly(ADP-ribose) polymerase 1): involved in, IEA; ISS
- PARP3 (poly(ADP-ribose) polymerase family member 3): involved in, IEA

GO term: DNA ADP-ribosylation
The covalent attachment of an ADP-ribosyl group to a residue in double-stranded DNA.
Identifier: GO:0030592
Parent terms: is a DNA modification
